Organism: Homo sapiens
Source: miEAA, GO Annotations indirect mature

microRNAs (29):
hsa-miR-1255a hsa-miR-133b hsa-miR-490-5p hsa-miR-5581-3p hsa-miR-4643 hsa-miR-15a-5p hsa-miR-5587-5p hsa-miR-107 hsa-miR-15b-5p hsa-miR-4802-3p hsa-miR-6865-3p hsa-miR-1228-3p hsa-miR-3074-3p hsa-miR-642a-3p hsa-miR-424-5p hsa-miR-6838-5p hsa-miR-497-5p hsa-miR-4717-3p hsa-miR-103a-3p hsa-miR-6744-5p hsa-miR-133a-3p hsa-miR-16-5p hsa-miR-1255b-5p hsa-miR-195-5p hsa-miR-1277-5p
hsa-miR-425-5p hsa-miR-4667-3p hsa-miR-642b-3p hsa-miR-92b-3p

microRNA set: histone H2A-K13 ubiquitination (GO:0036351)
